microRNA set: AC012507.3
Species: Homo sapiens
Database: miEAA, NPInter mature

microRNAs (2):
- hsa-miR-1197
- hsa-miR-3064-3p
